GO term: L-arginine transmembrane transport
Species: Arabidopsis thaliana
Database: Gene Ontology annotations
Description: The directed movement of L-arginine across a membrane.
Identifier: GO:1903826
Parent terms: is a L-alpha-amino acid transmembrane transport; is a basic amino acid transmembrane transport
Aspect: biological process
Evidence codes: IDA direct assay; IEA electronic annotation

Genes annotated directly (3):
- AAT1 (amino acid transporter 1): involved in, IDA PMID:15377779; IDA PMID:8618839
- BAC2 (Mitochondrial substrate carrier family protein): involved in, IEA
- CAT5 (cationic amino acid transporter 5): involved in, IDA PMID:15377779
